GO term: U1 snRNP
Species: Homo sapiens
Database: Gene Ontology annotations
Description: A ribonucleoprotein complex that contains small nuclear RNA U1, a heptameric ring of Sm proteins, as well as several proteins that are unique to the U1 snRNP, most of which remain associated with the U1 snRNA both while the U1 snRNP is free or assembled into a series of spliceosomal complexes.
Identifier: GO:0005685
Synonyms: snRNP U1
Parent terms: is a spliceosomal snRNP complex
Aspect: cellular component
Evidence codes: IBA biological aspect of ancestor; IDA direct assay; IEA electronic annotation; IPI physical interaction; NAS non-traceable author statement

Genes annotated directly (13):
- SNRPA (small nuclear ribonucleoprotein polypeptide A): part of, IDA PMID:21113136; IDA PMID:23793891; IPI PMID:33677607; IBA; 1 more
- SNRPC (small nuclear ribonucleoprotein polypeptide C): part of, IDA PMID:15312772; IDA PMID:15525645; IDA PMID:21113136; IPI PMID:33677607; 2 more
- SNRPD1 (small nuclear ribonucleoprotein D1 polypeptide): part of, NAS PMID:15564372; IDA PMID:21113136; IDA PMID:25555158; IPI PMID:33677607; 2 more
- SNRPB (small nuclear ribonucleoprotein polypeptides B and B1): part of, NAS PMID:15564372; IDA PMID:21113136; IDA PMID:25555158; IPI PMID:33677607; 2 more
- SNRPD3 (small nuclear ribonucleoprotein D3 polypeptide): part of, NAS PMID:15564372; IDA PMID:21113136; IDA PMID:25555158; IPI PMID:33677607; 1 more
- SNRPD2 (small nuclear ribonucleoprotein D2 polypeptide): part of, NAS PMID:15564372; IDA PMID:21113136; IDA PMID:25555158; IPI PMID:33677607; 1 more
- SNRPE (small nuclear ribonucleoprotein polypeptide E): part of, NAS PMID:15564372; IDA PMID:21113136; IDA PMID:25555158; IPI PMID:33677607; 1 more
- SNRPF (small nuclear ribonucleoprotein polypeptide F): part of, NAS PMID:15564372; IDA PMID:21113136; IDA PMID:25555158; IPI PMID:33677607; 2 more
- LUC7L2 (LUC7 like 2, pre-mRNA splicing factor): part of, IEA; IBA
- SNRNP70 (small nuclear ribonucleoprotein U1 subunit 70): part of, IDA PMID:21113136; IDA PMID:23793891; IDA PMID:25555158; IPI PMID:33677607; 2 more
- SNRPG (small nuclear ribonucleoprotein polypeptide G): part of, NAS PMID:15564372; IDA PMID:21113136; IDA PMID:25555158; IPI PMID:33677607; 1 more
- LUC7L (LUC7 like): part of, IEA; IBA
- LUC7L3 (LUC7 like 3 pre-mRNA splicing factor): part of, IEA; IBA

Genes annotated directly: part of, IBA (6):
- PRPF40A (pre-mRNA processing factor 40A)
- SNRPB2 (small nuclear ribonucleoprotein polypeptide B2)
- SNRPN (small nuclear ribonucleoprotein polypeptide N)
- PRPF39 (pre-mRNA processing factor 39)
- SNRPGP15 (small nuclear ribonucleoprotein polypeptide G pseudogene 15)
- PRPF40B (pre-mRNA processing factor 40B)

Genes annotated directly: part of, IEA (14):
Homo sapiens (human) HSALNT0209346, Homo sapiens (human) ncRNA, Homo sapiens (human) novel transcript, Homo sapiens (human) novel transcript, antisense to SNX6, LINC00869, LINC01138, LINC01780, LINC03126, LOC105370449, LOC124904613, PVT1, RNVU1-30, TTTY14, WEE2-AS1

Complexes and other annotated entities (110):
- HSALNT0107296: part of, IEA
- HSALNT0064076: part of, IEA
- HSALNT0340799: part of, IEA
- HSALNT0013583: part of, IEA
- HSALNT0013590: part of, IEA
- HSALNT0409408: part of, IEA
- HSALNT0013587: part of, IEA
- HSALNT0368720: part of, IEA
- non-protein coding lnc-TMEM170B-2:7: part of, IEA
- snRNA-U1-related: part of, IEA
- HSALNT0122903: part of, IEA
- WEE2 antisense RNA 1: part of, IEA
- non-protein coding lnc-ABCG2-3:5: part of, IEA
- HSALNT0074769: part of, IEA
- HSALNT0314334: part of, IEA
- HSALNT0122899: part of, IEA
- HSALNT0074768: part of, IEA
- HSALNT0340797: part of, IEA
- HSALNT0310814: part of, IEA
- novel transcript, sense overlapping PPIAL4D: part of, IEA
- HSALNT0122897: part of, IEA
- HSALNT0122902: part of, IEA
- HSALNT0122898: part of, IEA
- HSALNT0314335: part of, IEA
- X active specific transcript: part of, IEA
- HSALNT0243196: part of, IEA
- HSALNT0207380: part of, IEA
- HSALNT0165487: part of, IEA
- HSALNT0129943: part of, IEA
- HSALNT0112582: part of, IEA
- PREDICTED lncRNA (TCONS_00247420): part of, IEA
- non-protein coding lnc-FRG2-13:3: part of, IEA
- HSALNT0165482: part of, IEA
- HSALNT0368719: part of, IEA
- HSALNT0320799: part of, IEA
- HSALNT0368722: part of, IEA
- HSALNT0215738: part of, IEA
- HSALNT0334053: part of, IEA
- HSALNT0314337: part of, IEA
- HSALNT0368723: part of, IEA
- HSALNT0320800: part of, IEA
- HSALNT0358904: part of, IEA
- HSALNT0013591: part of, IEA
- HSALNT0295231: part of, IEA
- HSALNT0122901: part of, IEA
- HSALNT0243200: part of, IEA
- HSALNT0035065: part of, IEA
- non-coding RNA: part of, IEA
- HSALNT0409409: part of, IEA
- HSALNT0122904: part of, IEA
- HSALNT0215739: part of, IEA
- novel transcript: part of, IEA
- HSALNT0021941: part of, IEA
- HSALNT0013586: part of, IEA
- HSALNT0079052: part of, IEA
- HSALNT0098993: part of, IEA
- ATOH7 (atonal bHLH transcription factor 7): part of, IEA
- HSALNT0334055: part of, IEA
- HSALNT0251292: part of, IEA
- HSALNT0128071: part of, IEA
- HSALNT0343809: part of, IEA
- HSALNT0310815: part of, IEA
- non-protein coding lnc-ZSCAN10-1:4: part of, IEA
- HSALNT0295553: part of, IEA
- non-protein coding lnc-TMEM170B-2:8: part of, IEA
- HSALNT0409442: part of, IEA
- LHRI_LNC245.1: part of, IEA
- HSALNT0314336: part of, IEA
- HSALNT0340793: part of, IEA
- non-protein coding lnc-ABCG2-3:4: part of, IEA
- HSALNT0283605: part of, IEA
- HSALNT0101345: part of, IEA
- HSALNT0340790: part of, IEA
- HSALNT0165484: part of, IEA
- HSALNT0035064: part of, IEA
- non-protein coding lnc-SEC61G-7:9: part of, IEA
- HSALNT0013582: part of, IEA
- HSALNT0321486: part of, IEA
- HSALNT0340794: part of, IEA
- HSALNT0286514: part of, IEA
- HSALNT0340791: part of, IEA
- HSALNT0064079: part of, IEA
- HSALNT0064074: part of, IEA
- HSALNT0219651: part of, IEA
- HSALNT0076384: part of, IEA
- long non-coding RNA NONHSAT214069.1: part of, IEA
- novel transcript, antisense to EML1: part of, IEA
- non-protein coding lnc-ABCG2-3:2: part of, IEA
- novel transcript, antisense to SLC2A2: part of, IEA
- HSALNT0073180: part of, IEA
- HSALNT0243199: part of, IEA
- HSALNT0074770: part of, IEA
- HSALNT0129942: part of, IEA
- WEE2 antisense RNA 1 (WEE2-AS1): part of, IEA
- HSALNT0295230: part of, IEA
- HSALNT0013584: part of, IEA
- HSALNT0084167: part of, IEA
- WEE2 antisense RNA 1 (ENSG00000261994.5): part of, IEA
- HSALNT0321487: part of, IEA
- HSALNT0114737: part of, IEA
- PREDICTED lncRNA (TCONS_00243965): part of, IEA
- HSALNT0190414: part of, IEA
- HSALNT0368721: part of, IEA
- HSALNT0409441: part of, IEA
- HSALNT0215740: part of, IEA
- non-protein coding lnc-ABCG2-3:3: part of, IEA
- HSALNT0340800: part of, IEA
- HSALNT0052301: part of, IEA
- non-protein coding lnc-SEC61G-7:5: part of, IEA
- HSALNT0122900: part of, IEA
